pentazocine
Rattus norvegicus, DrugCentral

Targets (4):
- Oprm1 (opioid receptor, mu 1): pKi 8.16; gpcr
- Oprd1 (opioid receptor, delta 1): pIC50 7.9; gpcr
- Sigmar1 (sigma non-opioid intracellular receptor 1): pKi 7.92; membrane receptor
- Oprk1 (opioid receptor, kappa 1): pIC50 7.9; gpcr
